Pmaip1
Mus musculus, miEAA, miRTarBase mature

microRNAs (8):
- mmu-miR-23a-3p
- mmu-miR-3082-5p
- mmu-miR-139-5p
- mmu-miR-665-3p
- mmu-miR-27a-3p
- mmu-miR-30e-5p
- mmu-miR-155-5p
- mmu-miR-5135
